GO term: histone H4K20me2 reader activity
Species: Canis lupus familiaris
Database: Gene Ontology annotations
Description: A histone reader that recognizes a histone H4 dimethylated at lysine 20.
Identifier: GO:0140005
Parent terms: is a histone H4 reader activity
Aspect: molecular function
Evidence codes: IBA biological aspect of ancestor; IEA electronic annotation

Genes annotated directly (1):
- TP53BP1 (tumor protein p53 binding protein 1): enables, IBA; IEA

Genes annotated directly: enables, IEA (4):
KDM4A, L3MBTL2, MBTD1, TTLL12
